procephalic segment
Drosophila melanogaster, FlyBase phenotype annotations (phenotypic class, or the anatomical structure affected)

A segment that is anterior to the gnathal segments.

Identifier: FBbt:00000007
Synonyms: pregnathal segment; preoral segment
Parent terms: is a head segment
Child terms with annotated genes: ocular segment (55); labral segment (22); antennal segment (247); intercalary segment (12); embryonic procephalic segment (23); larval procephalic segment (69); adult procephalic segment (213)

Genes whose perturbation gives this phenotype (5):
- Abd-B (Abdominal B): Abd-B<r.hs> PMID:8105875; Abd-B<m.hs> PMID:8105875
- egh (egghead): egh<25> PMID:9012507
- Eip74EF (Ecdysone-induced protein 74EF): Eip74EF<DL-1> PMID:7789275
- N (Notch): N<2> PMID:28305204
- tsh (teashirt): tsh<hs.PdZ> (heat sensitive) PMID:7925029

Further genes annotated to more specific terms (297):
18w, 8D2, abs, ac, acj6, AIF, al, alc, alf, amos, Amt, ana3, anon-II-E9, anon-VI-C4, anon-VII-C7, anon-VII-I8, anon-VIII-E7, anon-XII-F3, Antp, Antp::Scr, aop, aos, art, ash2, Asx,
Ata, Atg1, ato, bab1, bab2, babo, Bacc, bcd, bdg, beat-Ia, bowl, Bsb, btd, btv, C15, cact, Cad99C, CadN, CAP, Cby, CCT4, Cep89, cg, CG42699, CG8004,
Chi, ci, ck, cnc, comm, cos, crm, croc, cry, csw, ct, CtBP, cv-c, D, dally, dan, danr, dare, dati, dco, DCX-EMAP, Debcl, Delta, dfa, Diap1,
Dipr, dlg1, Dll, dlt, Dnaaf4, Dnai2, dock, dpp, Dr, Drice, drl, Drl-2, Dronc, drpr, Dscam1, dsh, E2f1, ea, Eb1, ebi, EcR, Egfr, Eip93F, ems, en,
eor, esc, ex, exd, exu, ey, eya, Eye, eys, f, Fas2, fj, fng, frc, fru, fry, fs(1)M3, fs(1)MY18, fs(1)N, ft, fu, futsch, fz, gig, gl,
GluClalpha, GlyRS, Gprk2, Gug, ham, heca, hh, hid, hkb, hpa, Hsc70-4, Hsp60C, hth, htl, hyd, Ir64a, Ir76b, Ir8a, jok, Kap3, ke, ken, kkv, Klp64D, Klp68D,
klu, knax, kto, kug, l(2)gd1, lab, lace, LanA, lawc, Lim1, lin, Lrrk, lush, lwr, lz, M(3)80, mam, mbmC, milt, mir-279, mirr, mor, msi, mTor, mud,
mxc, nate, nej, ninaG, nompA, nompC, Nrg, nub, obk, oc, oml, oop, opa, Or47b, Or67d, Or83c, Orco, Osi23, ovo, pAbp, Pak, pan, pb, Pc, Pcl,
Pdh, pdm3, Pen, Pex1, ph-p, pho, Pink1, Pino, pinta, Pka-C1, Plp, pnr, pnt, por, Poxn, PRL-1, ptc, pum, put, Raf, rambl, Rcd4, rdhB, Rh6, rho,
rn, rno, roam, robo2, robo3, RpS10b, rst, Rw, santa-maria, sbb, sc, sca, Scm, Scr, scrib, Sema2b, sha, shg, shi, shot, sine, skd, slo, sls, smo,
sn, Snmp1, so, sona, Spase12, spen, spi, ss, ssh, sta, Stat92E, stau, stmA, stout, su(f), Su(z)2, Sumo, sws, sxc, tefu, tfd, tgo, Thar, thic, tilB,
TkR99D, tll, tor, trc, Trf2, trk, trp, trx, tsl, ttk, tup, twy, Ubr3, Ubx, usp, velo, vnd, vvl, wg, Wnt5, wtl, y
